MIR140-related spondyloepiphyseal dysplasia
Homo sapiens, GenCC gene-disease validity submissions

Identifier: MONDO:0850099

Genes (1):
- MIR140 (microRNA 140): supportive (autosomal dominant, Orphanet) PMID:30804514
